growth hormone insensitivity syndrome with immune dysregulation
Homo sapiens, GenCC gene-disease validity submissions

Identifier: MONDO:0100210

Genes (1):
- STAT5B (signal transducer and activator of transcription 5B): definitive (semidominant, Illumina) PMID:9630227 PMID:13679528
